Organism: Candida albicans SC5314
Source: Candida Genome Database phenotype annotations

Genes whose perturbation gives this phenotype (5):
- SRB1 (mannose-1-phosphate guanylyltransferase): repressible, heterozygous diploid, classical genetics, after 24 h of repression by 25 ug/ml doxycycline, also sensitive to cell wall, metal, and oxidative stressors PMID:41717330
- GFA1 (glutamine--fructose-6-phosphate transaminase (isomerizing)): repressible, heterozygous diploid, classical genetics, after 24 h of repression by 25 ug/ml doxycycline, also sensitive to cell wall, metal, and oxidative stressors PMID:41717330
- PGI1 (glucose-6-phosphate isomerase): repressible, heterozygous diploid, classical genetics, after 24 h of repression by 25 ug/ml doxycycline, also sensitive to cell wall, metal, and oxidative stressors PMID:41717330
- UGP1 (UTP glucose-1-phosphate uridylyltransferase): repressible, heterozygous diploid, classical genetics, after 24 h of repression by 25 ug/ml doxycycline, also sensitive to cell wall, metal, and oxidative stressors PMID:41717330
- PEX8 (Pex8p): overexpression, homozygous diploid, classical genetics PMID:41874383

Phenotype: resistance to chemicals: decreased (azole)
Parent terms: is a resistance to chemicals: decreased
